Organism: Mus musculus
Source: UniBind robust binding sites
Method: ChIP-seq peaks with a well-placed motif match, within 1000 bases of a transcription start site; from most of the collection's experiments

Genes with a site, most supported first (180):
Gm10222 Gm28439 Gm28438 ENSMUSG00000103531 Smarcal1 Mir199a-2 Dnm3os Alyref2 ENSMUSG00000091993 ENSMUSG00000094668 Gm37272 Esrrg Gm37168 Stxbp5 ENSMUSG00000112146 Foxo3 Psap Ank3 Arid3a Rtcb Mybpc1 Lta4h 4933406G16Rik ENSMUSG00000055010 ENSMUSG00000064856
ENSMUSG00000098943 ENSMUSG00000105025 Ankrd40 Rdm1 ENSMUSG00000065767 Mpp3 1700092K14Rik Rhob Trib2 ENSMUSG00000097580 Gm48653 Mir3067 Rbm25 Gm26839 E330035G20Rik Gm18262 H4c11 H1f2 Caml Gm48167 Gm48185 Zfp998 Gm7896 Atg10 Gm36991
Trappc13 Trim23 Shld3 Zfp503 C130012C08Rik Dph3 Oxnad1 Dcaf11 ENSMUSG00000053588 Gm9578 Hoxc5 Mir615 P3h2 Wdr5b 4932412D23Rik Usf3 ENSMUSG00000102267 Zfp960 Gm5165 Zfp945 Tgif1 Gm9320 Gm7523 Gm50265 Txnl1
Wdr7 Map3k11 Pcnx3 Kif20b Pax2 ENSMUSG00000092966 Itprip Ttll11 ENSMUSG00000085201 Mir5129 Hoxd8 ENSMUSG00000052371 Hoxd3 Cwc22 Gm10800 Cops2 Galk2 Itch Fndc11 Lrrcc1 Gm38197 Pabpc4l Mbnl1 Rsrc1 Gask1b
ENSMUSG00000102191 ENSMUSG00000085121 ENSMUSG00000088185 Gm43435 Mir760 Gm36520 Ppp3ca Plekhf2 Snx30 Gm11217 Gm11228 Cachd1 Osbpl9 ENSMUSG00000095676 Rnf220 Sema3a Klhl7 Klf3 Hnrnpd Dynll1 ENSMUSG00000086368 Vps29 Rad9b Auts2 Cux1
ENSMUSG00000089783 Gm43645 Slc7a1 Gm42791 5930430L01Rik Gm37883 Tmem168 Fmc1 ENSMUSG00000098536 ENSMUSG00000098749 ENSMUSG00000099068 5730596B20Rik Hoxa3 Gm28308 Hoxa7 Hoxa9 Tia1 Sumf1 ENSMUSG00000108038 Adipor2 Pvr ENSMUSG00000090075 Actn4 Gm37452 Pop4
Gm28453 Gm29296 AU020206 Hddc3 Gm44916 Coq7 ENSMUSG00000108504 ENSMUSG00000110282 ENSMUSG00000109603 Fgf20 Micu3 Mir7666 Pcm1 Stox2 Galnt7 Gm45516 Gm10637 ENSMUSG00000110498 Gm10722 Gm10717 AW551984 Ift46 Gm47176 Calml4 ENSMUSG00000095892
Gm29600 ENSMUSG00000098127 Ss18l2 Uba1 Zc4h2

Transcription factor: Hoxc10 (homeobox C10)
